# NAD+-protein-arginine ADP-ribosyltransferase activity

Organism: Danio rerio
Source: Gene Ontology annotations
Aspect: molecular function
Evidence codes: IEA electronic annotation

Catalysis of the reaction: L-arginyl-[protein] + NAD+ = H+ + (ADP-D-ribosyl)-L-arginyl-[protein] + nicotinamide.

Genes annotated directly: enables, IEA (4):
si:ch211-145b13.6 si:ch211-51i16.1 zmp:0000000997 art4

Identifier: GO:0106274
Synonyms: NAD(+):L-arginine ADP-D-ribosyltransferase activity; NAD(P)(+)--arginine ADP-ribosyltransferase activity; NAD(P)+:L-arginine ADP-D-ribosyltransferase activity; peptidyl-arginine ADP-ribosylation activity; protein-arginine ADP-ribosyltransferase activity
Parent terms: is a NAD+-protein mono-ADP-ribosyltransferase activity
